Methyl-CpG DNA binding
Homo sapiens, Harmonizome dataset InterPro Predicted Protein Domain Annotations

Link: https://www.ebi.ac.uk/interpro/entry/IPR001739
Set type: protein domain
Association: protein-protein domain associations by sequence similarity to domain signatures
Measurement: association by computational motif search

Genes (11):
BAZ2A, BAZ2B, MBD1, MBD2, MBD3, MBD4, MBD5, MBD6, MECP2, SETDB1, SETDB2
